Organism: Bos taurus
Source: Gene Ontology annotations
Aspect: biological process
Evidence codes: IEA electronic annotation; ISS sequence or structural similarity

Genes annotated directly (2):
- AGTR1 (angiotensin II receptor type 1): involved in, ISS; IEA
- SERPINF2 (serpin family F member 2): involved in, IEA

GO term: maintenance of blood vessel diameter homeostasis by renin-angiotensin
The process in which the diameter of a blood vessel is changed due to activity of the renin-angiotensin system.
Identifier: GO:0002034
Synonyms: regulation of blood vessel diameter by renin-angiotensin
Parent terms: is a regulation of systemic arterial blood pressure by renin-angiotensin; is a blood vessel diameter maintenance
